Organism: Homo sapiens
Source: Enrichr library Elsevier Pathway Collection
Set type: genes taking part in a curated pathway
Resource: http://www.transgene.ru/disease-pathways/

Genes (12):
ACVR2A BMP2 BMPR1A BMPR1B BMPR2 DAAM1 DVL1 RAC1 RHOA SMAD1 SMAD3 SMAD4

Set: BMP2 and Non-Canonical WNT Signaling in Pulmonary Artery Endothelial Cells
